GO term: interleukin-10-mediated signaling pathway
Species: Xenopus tropicalis
Database: Gene Ontology annotations
Description: The series of molecular signals initiated by interleukin-10 binding to its receptor on the surface of a target cell, and ending with the regulation of a downstream cellular process, e.g. transcription.
Identifier: GO:0140105
Synonyms: IL-10-mediated signaling pathway; interleukin-10-mediated signalling pathway
Parent terms: is a cytokine-mediated signaling pathway
Aspect: biological process
Evidence codes: IBA biological aspect of ancestor

Genes annotated directly (1):
- il10 (interleukin 10): involved in, IBA
